# epithelial cell apoptotic process

Organism: Homo sapiens
Source: Harmonizome dataset GO Biological Process Annotations 2023
Set type: biological process
Association: gene-biological process associations from curated gene annotations
Measurement: association by literature curation

Genes (11):
SIX3 RYR2 BID CASP6 IL10 CAPN10 COL4A3 DAB2IP HIPK1 BMPR2 GSN

Link: http://amigo.geneontology.org/amigo/term/GO_1904019
